Organism: Homo sapiens
Source: GenCC gene-disease validity submissions

Genes (1):
- DHX9 (DExH-box helicase 9): moderate (autosomal dominant, G2P) PMID:37467750; strong (autosomal dominant, PanelApp Australia) PMID:37467750

Disease: intellectual developmental disorder, autosomal dominant 75
Identifier: MONDO:0975838
